Relations of Homo sapiens C1GALT1C1 in MSigDB transcription factor motif sets, through Pathway Commons

C1GALT1C1 has its expression controlled by ALX1; MYOD1; RORA; SP1; TCF3; TRAF4.